Compound: flavin adenine dinucleotide
Species: Homo sapiens
Database: DSigDB
Evidence: text mining of abstracts

Genes named with it (17):
- RFK (riboflavin kinase): PMID 20471397, 23203077, 23836860, 20955574, 21308351, 21308351
- NDUFA5 (NADH:ubiquinone oxidoreductase subunit A5): PMID 20406068, 24078860, 23223979, 20460512, 23116400, 23913422
- TXN (thioredoxin): PMID 21504228, 24888638, 19933368, 23029461, 21247928, 20061476
- TAS2R62P (taste 2 receptor member 62, pseudogene): PMID 20359485, 20826444, 20826444, 22764321, 24671932, 20955574
- GLUD1 (glutamate dehydrogenase 1): PMID 23683465, 22091984, 24613515, 24613515, 20384299, 22027303
- SOD1 (superoxide dismutase 1): PMID 20936278, 21858212, 20006620, 23524667, 24440959, 21965568
- PNPLA3 (patatin like domain 3, 1-acylglycerol-3-phosphate O-acyltransferase): PMID 21117904, 21900123, 22424696, 23667684, 24595307, 21151013
- INS (insulin): PMID 19933368, 21151013, 20061476, 20150288, 24564396
- KDM1A (lysine demethylase 1A): PMID 21984927, 22339659, 23988016, 24715612, 20889709, 25103574
- IL6 (interleukin 6): PMID 21290344, 21290344, 22424696, 25103574, 20150288
- ATP8A2 (ATPase phospholipid transporting 8A2): PMID 23203077, 22559688, 23913422, 23478830, 22895854, 24595668
- DECR1 (2,4-dienoyl-CoA reductase 1): PMID 24123219, 19933368, 24550278, 23029461, 23671075, 24490904
- HSD17B6 (hydroxysteroid 17-beta dehydrogenase 6): PMID 20934402, 25007396, 24550278, 21071046, 20675490, 21690240
- DDR2 (discoidin domain receptor tyrosine kinase 2): PMID 20924626, 22035019, 24170887, 22484128, 22923587
- ADIPOR1 (adiponectin receptor 1): PMID 21117904, 21900123, 23667684, 24595307, 21151013, 22964477
- MAOB (monoamine oxidase B): PMID 21971000, 22689512, 22227817, 21699903, 22812913
- HBB (hemoglobin subunit beta): PMID 21234818, 21456877, 19845540, 20692194, 23507389, 23733026
